GO term: insulin-like growth factor binding
Species: Macaca mulatta
Database: Gene Ontology annotations
Description: Binding to an insulin-like growth factor, any member of a group of polypeptides that are structurally homologous to insulin and share many of its biological activities, but are immunologically distinct from it.
Identifier: GO:0005520
Synonyms: IGF binding
Parent terms: is a growth factor binding
Child terms with annotated genes: insulin-like growth factor I binding (12); insulin-like growth factor II binding (7)
Aspect: molecular function
Evidence codes: IBA biological aspect of ancestor; IEA electronic annotation; ISS sequence or structural similarity

Genes annotated directly (3):
- IGF1R (insulin like growth factor 1 receptor): enables, IEA; ISS
- IGF2R (insulin like growth factor 2 receptor): enables, IBA; IEA; ISS
- IGFALS (insulin like growth factor binding protein acid labile subunit): enables, IBA

Genes annotated directly: enables, IEA (9):
IGFBP1, IGFBP2, IGFBP3, IGFBP4, IGFBP5, IGFBP6, IGFBP7, IGFBPL1, KAZALD1

Further genes annotated to more specific terms (5):
INSR, ITGA6, ITGAV, ITGB3, ITGB4
